RETINITIS PIGMENTOSA AND ERYTHROCYTIC MICROCYTOSIS
Rattus norvegicus, Rat Genome Database disease ontology annotations

Identifier: DOID:9002040
Synonyms: RPEM
Parent terms: is a retinitis pigmentosa
Evidence codes: ISO sequence orthology

Genes annotated directly (1):
- Trnt1 (tRNA nucleotidyl transferase 1): ISO from OMIM; ISO from ClinVar PMID:24033266
